Tcf12 (transcription factor 12)
Mus musculus, DoRothEA

Confidence scale: A (highest, curated) to E (lowest, predicted from motifs or co-expression)

Confidence C, positive mode of regulation (76):
- Ablim1 (actin-binding LIM protein 1)
- Abr (active BCR-related gene)
- Adgrl2 (adhesion G protein-coupled receptor L2)
- Antxr2 (anthrax toxin receptor 2)
- Arhgap23 (Rho GTPase activating protein 23)
- Arhgef3 (Rho guanine nucleotide exchange factor 3)
- Arid1b (AT-rich interaction domain 1B)
- Bnc2 (basonuclin zinc finger protein 2)
- Cast (calpastatin)
- Ccdc12 (coiled-coil domain containing 12)
- Cemip2 (cell migration inducing hyaluronidase 2)
- Chd9 (chromodomain helicase DNA binding protein 9)
- Clip2 (CAP-GLY domain containing linker protein 2)
- Cnih3 (cornichon family AMPA receptor auxiliary protein 3)
- Crim1 (cysteine rich transmembrane BMP regulator 1)
- Ctnna1 (catenin alpha 1)
- Cuedc1 (CUE domain containing 1)
- Daam1 (dishevelled associated activator of morphogenesis 1)
- Dip2c (disco interacting protein 2 homolog C)
- Dpysl2 (dihydropyrimidinase-like 2)
- Erc1 (ELKS/RAB6-interacting/CAST family member 1)
- Fndc3b (fibronectin type III domain containing 3B)
- Fto (FTO alpha-ketoglutarate dependent dioxygenase)
- Gas7 (growth arrest specific 7)
- Hivep3 (human immunodeficiency virus type I enhancer binding protein 3)
- Iqgap2 (IQ motif containing GTPase activating protein 2)
- Itpr2 (inositol 1,4,5-triphosphate receptor 2)
- Jarid2 (jumonji and AT-rich interaction domain containing 2)
- Jazf1 (JAZF zinc finger 1)
- Kdm2b (lysine (K)-specific demethylase 2B)
- Klf13 (Kruppel-like transcription factor 13)
- Limch1 (LIM and calponin homology domains 1)
- Lims1 (LIM and senescent cell antigen-like domains 1)
- Lpp (LIM domain containing preferred translocation partner in lipoma)
- Lrch1 (leucine-rich repeats and calponin homology (CH) domain containing 1)
- Ltbp1 (latent transforming growth factor beta binding protein 1)
- Macf1 (microtubule-actin crosslinking factor 1)
- Mbnl1 (muscleblind like splicing regulator 1)
- Med15 (mediator complex subunit 15)
- Nfib (nuclear factor I/B)
- Nrp2 (neuropilin 2)
- Palld (palladin, cytoskeletal associated protein)
- Pard3b (par-3 family cell polarity regulator beta)
- Pcx (pyruvate carboxylase)
- Pde4d (phosphodiesterase 4D, cAMP specific)
- Plcb1 (phospholipase C, beta 1)
- Plxna2 (plexin A2)
- Ppp3ca (protein phosphatase 3, catalytic subunit, alpha isoform)
- Prickle2 (prickle planar cell polarity protein 2)
- Prkce (protein kinase C, epsilon)
- Prrc2b (proline-rich coiled-coil 2B)
- Ptk2 (PTK2 protein tyrosine kinase 2)
- Ptprk (protein tyrosine phosphatase receptor type K)
- Rapgef4 (Rap guanine nucleotide exchange factor (GEF) 4)
- Rbms3 (RNA binding motif, single stranded interacting protein)
- Rbpj (recombination signal binding protein for immunoglobulin kappa J region)
- Sbno2 (strawberry notch 2)
- Sertad2 (SERTA domain containing 2)
- Sh3rf1 (SH3 domain containing ring finger 1)
- Slc37a1 (solute carrier family 37 (glycerol-3-phosphate transporter), member 1)
- Spats2l (spermatogenesis associated, serine-rich 2-like)
- Svil (supervillin)
- Tbc1d1 (TBC1 domain family, member 1)
- Tcf4 (transcription factor 4)
- Tead1 (TEA domain family member 1)
- Thada (thyroid adenoma associated)
- Tiam2 (T cell lymphoma invasion and metastasis 2)
- Tnrc6b (trinucleotide repeat containing 6b)
- Vgll4 (vestigial like family member 4)
- Wipf1 (WAS/WASL interacting protein family, member 1)
- Wwc1 (WW, C2 and coiled-coil domain containing 1)
- Wwtr1 (WW domain containing transcription regulator 1)
- Zbtb38 (zinc finger and BTB domain containing 38)
- Zdhhc14 (zinc finger, DHHC domain containing 14)
- Zfhx3 (zinc finger homeobox 3)
- Zfp608 (zinc finger protein 608)
